GO term: phosphatidylinositol 3-kinase regulatory subunit binding
Species: Xenopus tropicalis
Database: Gene Ontology annotations
Description: Binding to a regulatory subunit of phosphatidylinositol 3-kinase. The regulatory subunit associates with the catalytic subunit to regulate both its activity and subcellular location.
Identifier: GO:0036312
Synonyms: PI3K regulatory subunit binding
Parent terms: is a phosphatidylinositol 3-kinase binding
Aspect: molecular function
Evidence codes: IBA biological aspect of ancestor

Genes annotated directly (2):
- pik3ap1 (phosphoinositide-3-kinase adaptor protein 1): enables, IBA
- ptpn13 (protein tyrosine phosphatase non-receptor type 13): enables, IBA
